GO term: intestinal epithelial cell development
Species: Bos taurus
Database: Gene Ontology annotations
Description: The process whose specific outcome is the progression of a columnar/cuboidal epithelial cell of the intestine over time, from its formation to the mature structure.
Identifier: GO:0060576
Parent terms: is a columnar/cuboidal epithelial cell development; part of intestinal epithelial cell differentiation
Aspect: biological process
Evidence codes: IEA electronic annotation

Genes annotated directly (3):
- IL6ST (interleukin 6 cytokine family signal transducer): involved in, IEA
- SRC (SRC proto-oncogene, non-receptor tyrosine kinase): involved in, IEA
- YAP1 (Yes1 associated transcriptional regulator): involved in, IEA
